# CHLORPYRIFOS

Organism: Homo sapiens
Source: Probes & Drugs

Targets (13):
- FFP: biochemical pActivity 4.45
- TDP1 (tyrosyl-DNA phosphodiesterase 1): biochemical pActivity 4.38
- ACHE (acetylcholinesterase (Yt blood group)): biochemical pActivity 5.02
- LEF: biochemical pActivity 5.7
- CYP3A4 (cytochrome P450 family 3 subfamily A member 4): biochemical pActivity 5.3
- HSD17B10 (hydroxysteroid 17-beta dehydrogenase 10): biochemical pActivity 5.0
- TSHR (thyroid stimulating hormone receptor): biochemical pActivity 4.5
- MAPT (microtubule associated protein tau): biochemical pActivity 4.6
- ALOX15 (arachidonate 15-lipoxygenase): biochemical pActivity 4.4
- ACE (angiotensin I converting enzyme): biochemical pActivity 5.74
- ATM (ATM serine/threonine kinase): biochemical pActivity 4.4
- ALOX12 (arachidonate 12-lipoxygenase, 12S type): biochemical pActivity 4.4
- ALDH1A1 (aldehyde dehydrogenase 1 family member A1): biochemical pActivity 4.41
